Curated gene-disease associations, DisGeNET
Organism: Homo sapiens

PSORIASIS 2: CARD14
PSORIASIS SUSCEPTIBILITY 1: HLA-C
PSORIATIC ARTHRITIS, SUSCEPTIBILITY TO (finding): NOD2
PSYCHOMOTOR RETARDATION, EPILEPSY, AND CRANIOFACIAL DYSMORPHISM: SNIP1
PTEN Hamartoma Tumor Syndrome: PTEN, FGFR2
PTOSIS, HEREDITARY CONGENITAL 1 (disorder): ZFHX4
PULMONARY FIBROSIS AND/OR BONE MARROW FAILURE, TELOMERE-RELATED, 1: TERT
PULMONARY FIBROSIS AND/OR BONE MARROW FAILURE, TELOMERE-RELATED, 2: TERC
PULMONARY FIBROSIS AND/OR BONE MARROW FAILURE, TELOMERE-RELATED, 3: RTEL1, RBM8A
PULMONARY FIBROSIS AND/OR BONE MARROW FAILURE, TELOMERE-RELATED, 4: PARN
PULMONARY HYPERTENSION, NEONATAL, SUSCEPTIBILITY TO: CPS1
PULMONARY HYPERTENSION, PRIMARY, 2: SMAD9
PULMONARY HYPERTENSION, PRIMARY, 3: CAV1
PULMONARY HYPERTENSION, PRIMARY, 4: KCNK3
PULMONARY VENOOCCLUSIVE DISEASE 1: BMPR2
PULMONARY VENOOCCLUSIVE DISEASE 1, AUTOSOMAL DOMINANT: BMPR2
PULMONARY VENOOCCLUSIVE DISEASE 2, AUTOSOMAL RECESSIVE: EIF2AK4
Pachymeningitis: C8A, C8B, CRP
Pain Disorder: IFNA2
Pain Sensation Diminished: CSF3, TTPA
Pain, Intractable: CXCL8
Pain, Postoperative: ABCB1, CRHR1
Painful Bladder Syndrome: CXCL10, CXCL9, CXCL11
Painful Paresthesias: INS, PMP22
Pallister-Hall syndrome: GLI3
Palmoplantar Hyperkeratosis And True Hermaphroditism: RSPO1
Palmoplantar Hyperkeratosis with Squamous Cell Carcinoma of Skin and Sex Reversal: RSPO1
Palmoplantar Keratoderma with Deafness: GJB2, TRNS1
Palmoplantar Keratosis: GJB6, TAT
Palmoplantar keratoderma Nagashima type: SERPINB7
Panayiotopoulos Syndrome: KCNT1
Pancreatic Agenesis, Congenital: PDX1, PTF1A
Pancreatic Cholera: SST, IFNA1, MEN1
Pancreatic Endocrine Carcinoma: MEN1, ATRX, DAXX
Pancreatic cancer, adult: AHR
Pancreatic trypsinogen deficiency: PRSS1
Pancreatitis, Acute Necrotizing: PTHLH
Pancreatitis, Alcoholic: PTHLH
Panhypopituitarism: PROP1, SOX3, OTX2
Panhypopituitarism - X-linked: SOX3
